microRNA set: placenta development (GO:0001890)
Species: Homo sapiens
Database: miEAA, GO Annotations indirect mature

microRNAs (264):
hsa-miR-4477b, hsa-miR-130b-3p, hsa-miR-3151-5p, hsa-miR-215-5p, hsa-miR-1468-3p, hsa-miR-6816-5p, hsa-miR-548n, hsa-miR-3184-5p, hsa-miR-4465, hsa-miR-3943, hsa-miR-1289, hsa-miR-4446-3p, hsa-miR-8062, hsa-miR-4306, hsa-miR-190a-3p, hsa-miR-6722-3p, hsa-miR-143-5p, hsa-miR-766-5p, hsa-miR-4534, hsa-miR-5192, hsa-miR-4644, hsa-miR-125a-3p, hsa-miR-874-3p, hsa-miR-1343-5p, hsa-miR-6742-5p,
hsa-miR-4430, hsa-miR-643, hsa-miR-1277-5p, hsa-miR-4640-3p, hsa-miR-5011-5p, hsa-miR-6749-3p, hsa-miR-6769b-3p, hsa-miR-3190-5p, hsa-miR-33a-3p, hsa-miR-2277-3p, hsa-miR-3652, hsa-miR-377-3p, hsa-miR-20b-5p, hsa-miR-4753-5p, hsa-miR-6844, hsa-miR-1238-5p, hsa-miR-2276-5p, hsa-miR-450b-5p, hsa-miR-7108-3p, hsa-miR-4666a-3p, hsa-miR-6790-5p, hsa-miR-134-3p, hsa-miR-548x-5p, hsa-miR-4728-5p, hsa-miR-499a-5p,
hsa-miR-1250-3p, hsa-miR-197-3p, hsa-miR-548t-5p, hsa-miR-125b-5p, hsa-miR-4469, hsa-miR-1236-3p, hsa-miR-3194-5p, hsa-miR-4745-5p, hsa-miR-2113, hsa-miR-3142, hsa-miR-7856-5p, hsa-miR-5586-5p, hsa-miR-4685-3p, hsa-miR-454-5p, hsa-miR-6720-5p, hsa-miR-27a-3p, hsa-miR-655-3p, hsa-miR-4447, hsa-miR-19a-3p, hsa-miR-6071, hsa-miR-6132, hsa-miR-4287, hsa-miR-548f-5p, hsa-miR-507, hsa-miR-6798-3p,
hsa-miR-548aj-5p, hsa-miR-5693, hsa-miR-20a-5p, hsa-miR-10b-5p, hsa-miR-335-5p, hsa-miR-16-5p, hsa-miR-7113-5p, hsa-miR-5698, hsa-miR-1200, hsa-miR-4467, hsa-miR-6875-3p, hsa-miR-93-5p, hsa-miR-103a-3p, hsa-miR-1-3p, hsa-miR-6716-5p, hsa-miR-5697, hsa-miR-193b-3p, hsa-miR-4778-3p, hsa-miR-3927-3p, hsa-miR-548e-5p, hsa-miR-4294, hsa-miR-3692-5p, hsa-miR-1297, hsa-miR-548aw, hsa-miR-6785-5p,
hsa-miR-671-5p, hsa-miR-3135b, hsa-let-7a-3p, hsa-miR-4691-5p, hsa-miR-196b-5p, hsa-miR-3180, hsa-miR-548at-5p, hsa-miR-497-5p, hsa-miR-19b-3p, hsa-miR-6792-5p, hsa-miR-4270, hsa-miR-4526, hsa-miR-185-5p, hsa-miR-6867-3p, hsa-miR-7-5p, hsa-miR-4492, hsa-miR-3150a-3p, hsa-miR-4789-5p, hsa-miR-511-3p, hsa-let-7b-5p, hsa-miR-4528, hsa-miR-762, hsa-miR-218-5p, hsa-miR-6756-3p, hsa-miR-3196,
hsa-miR-26b-5p, hsa-miR-4472, hsa-miR-15b-5p, hsa-miR-6499-3p, hsa-miR-6832-3p, hsa-miR-6877-3p, hsa-miR-6838-5p, hsa-miR-10a-5p, hsa-miR-378j, hsa-miR-4723-3p, hsa-miR-192-5p, hsa-miR-3942-5p, hsa-miR-570-3p, hsa-miR-6812-3p, hsa-miR-4475, hsa-miR-21-5p, hsa-miR-98-3p, hsa-miR-378a-3p, hsa-let-7f-1-3p, hsa-miR-125a-5p, hsa-miR-4658, hsa-miR-6763-5p, hsa-miR-1205, hsa-miR-5001-5p, hsa-miR-300,
hsa-miR-6514-5p, hsa-miR-7113-3p, hsa-miR-93-3p, hsa-miR-376a-2-5p, hsa-miR-3924, hsa-miR-4309, hsa-miR-4282, hsa-miR-939-5p, hsa-miR-543, hsa-miR-4438, hsa-miR-6858-3p, hsa-miR-208a-3p, hsa-miR-3926, hsa-miR-6512-3p, hsa-miR-27b-3p, hsa-miR-1266-5p, hsa-miR-6815-3p, hsa-miR-548s, hsa-miR-424-5p, hsa-miR-877-3p, hsa-miR-3660, hsa-miR-103a-2-5p, hsa-miR-3157-3p, hsa-miR-504-3p, hsa-miR-6892-3p,
hsa-miR-3680-3p, hsa-miR-18b-3p, hsa-let-7b-3p, hsa-miR-6828-3p, hsa-miR-6881-3p, hsa-miR-4313, hsa-miR-6836-5p, hsa-miR-3152-3p, hsa-miR-3922-5p, hsa-miR-3180-3p, hsa-miR-106a-3p, hsa-miR-4423-3p, hsa-miR-6810-3p, hsa-miR-3927-5p, hsa-miR-374c-5p, hsa-miR-548g-5p, hsa-miR-6892-5p, hsa-miR-491-5p, hsa-miR-138-5p, hsa-miR-4498, hsa-miR-6796-5p, hsa-miR-15a-5p, hsa-miR-379-5p, hsa-miR-4749-3p, hsa-miR-6839-5p,
hsa-miR-206, hsa-miR-4441, hsa-miR-1185-1-3p, hsa-miR-8082, hsa-let-7e-5p, hsa-miR-5580-3p, hsa-miR-135a-5p, hsa-miR-3144-3p, hsa-miR-196a-5p, hsa-miR-223-5p, hsa-miR-3658, hsa-miR-122-5p, hsa-miR-6754-5p, hsa-miR-409-3p, hsa-miR-6825-5p, hsa-miR-548az-5p, hsa-miR-4698, hsa-miR-130a-3p, hsa-miR-128-3p, hsa-miR-423-5p, hsa-miR-3163, hsa-miR-4703-5p, hsa-miR-378a-5p, hsa-miR-9-5p, hsa-miR-4518,
hsa-miR-381-3p, hsa-miR-6831-5p, hsa-miR-195-5p, hsa-miR-3127-3p, hsa-miR-3195, hsa-miR-26a-5p, hsa-miR-4481, hsa-miR-1185-2-3p, hsa-miR-4758-5p, hsa-miR-95-5p, hsa-miR-30a-5p, hsa-miR-208b-3p, hsa-miR-3198, hsa-miR-4695-3p, hsa-miR-3175, hsa-miR-7111-3p, hsa-miR-27b-5p, hsa-miR-6883-5p, hsa-miR-642a-5p, hsa-miR-6792-3p, hsa-miR-193a-3p, hsa-miR-4431, hsa-miR-1909-3p, hsa-let-7c-5p, hsa-miR-6801-3p,
hsa-miR-4480, hsa-miR-6780a-3p, hsa-miR-211-3p, hsa-miR-557, hsa-miR-1245b-5p, hsa-let-7f-2-3p, hsa-miR-149-3p, hsa-miR-376a-5p, hsa-miR-6867-5p, hsa-miR-339-3p, hsa-miR-1258, hsa-miR-6819-3p, hsa-miR-3183, hsa-miR-574-5p
